Tumor cells, Brain
Mus musculus, singleCellBase

Subtypes: Dividing tumor cells
Papers: NeuroD1 Dictates Tumor Cell Differentiation in Medulloblastoma
Tissue: Brain

Markers, PMID 32579914 (3):
Cenpf, Ccna2, Cdk1
